Set: bone morphogenesis
Species: Homo sapiens
Database: Harmonizome dataset GO Biological Process Annotations
Description: The process in which bones are generated and organized. (Gene Ontology, GO_0060349)
Link: http://amigo.geneontology.org/amigo/term/GO:0060349
Set type: biological process
Association: gene-biological process associations from curated gene annotations
Measurement: association by literature curation

Genes (30):
ACP5, BMPR1B, BMPR2, CARM1, CDX1, CHSY1, CYP26B1, DHRS3, FGFR2, FGFR3, GLG1, HAS2, IFITM5, IFT80, LRP5, LRP6, LTBP3, LTF, MMP13, MSX1, OSR2, PAPPA2, PAX1, RIPPLY1, RIPPLY2,
SFRP2, SKI, SP5, TBXT, TFAP2A
